GO term: diphthine-ammonia ligase activity
Species: Bos taurus
Database: Gene Ontology annotations
Description: Catalysis of the reaction: ATP + diphthine + NH4 = ADP + diphthamide + H+ + phosphate.
Identifier: GO:0017178
Parent terms: is a acid-ammonia (or amide) ligase activity
Aspect: molecular function
Evidence codes: IBA biological aspect of ancestor; IEA electronic annotation

Genes annotated directly (1):
- DPH6 (diphthamine biosynthesis 6): enables, IEA; IBA
